Jmjd1c (jumonji domain containing 1C)
Mus musculus, ChIP-Atlas target genes

Method: ChIP-seq peaks within 5 kb of the transcription start site, averaged over public experiments; at most 1,000 genes are listed

Genes ranked by mean peak score (216):
Tcstv3, Cldn34d, Abhd6, Or6c213, Kpna1, Tbc1d10b, Mylpf, Il31ra, Sec61b, M6pr, Alg2, Cyth1, Arrb2, Asxl2, Fgd4, Npc1, Chd3, Kdm3a, Dhrs7, Gfap, Slc22a5, Cp, Tmc3, Col9a3, Arhgef37,
Sec14l5, Txnl4b, Dhx38, Gdpd1, Tceal8, C1qtnf1, Smim11, Gjc3, Dock7, Ubxn10, Pla2g2c, Dnajb6, Angptl4, Zfp607b, Map3k10, Aldoc, Efhd2, Ifna13, Brox, Aida, Fam187a, Eftud2, Dnaaf19, Capn10, Me2,
Dusp23, Arid3b, Gas7, Acoxl, Cacng2, Rnase4, Ang, Bcan, Vstm2l, Pou2f1, Mul1, Tcf12, Fgfrl1, Htr3a, Cimip4, Nwd1, Tcf3, Sfpq, Fancl, Sap30bp, Recql5, Slc35b1, Tcn2, Cdk20, Wipf3,
Txnip, Rnf145, Siral2, A2m, Ear4, Ear14, Asb1, Ang2, Pyroxd1, Aadacl2fm1, Tmod2, Riok3, Limd1, Aatf, Exosc9, Tmem107, Gpr179, Gpd1, Dglucy, Sgsm1, Ostc, Kctd6, Vps37b, Pik3r1, Ubr5,
Pfkm, Mynn, Lima1, Fgf11, Clasp2, Chrnb1, Actrt3, Fzd3, Fbxo16, Dab2, Zfp719, Derl1, Akap10, Slx4ip, Myh14, Mkks, Atp13a4, Npc2, Isca2, Hjurp, Cpxm2, A730008H23Rik, Hk1, Kcnt1, Dtna,
Coro2b, Fndc7, Pipox, Cd276, Zfp949, Slc1a4, Pelp1, Lpcat2, Sack1a, Adamts14, Mvd, Psat1, Anks3, Acap1, Dnaaf8, Tcim, Fdxr, Cplx2, Exosc3, Dtnbp1, Smim38, Smgc, Rgs14, Rab18, Pkia,
Sun2, Gstm6, Sez6l, H4f16, H2aj, Zfp707, Ltbp1, Dipk1c, Ralb, Manbal, Tmem181a, Nr6a1, Clcn3, Agrn, Dlg4, Trim16, Supt6, Sdf2, Prkar1a, Plekhb1, H4c3, H1f6, Guk1, Spty2d1, Selenom,
Psmc6, Dbnl, Trpm3, Myo10, Cpt1a, Rpl23, Pkm, Sparc, Pcdhgc3, Adam12, Rasgrp3, Duxbl1, Cnpy3, Ube2q1, Tedc2, Alkbh5, Map4, Cd38, Rbfox2, Mindy4, Fbf1, Slc33a2, Gpt, Epb41l2, Drg2,
Cst6, Rin2, Isca1, Nynrin, Tefm, Fam178b, Dbi, Pdp1, Atox1, Plxdc1, B3galt5, H4c17, H2bc24, H2bc23, H2ac24, H2ac23
